Organism: Xenopus laevis
Source: Alliance of Genome Resources disease annotations
Evidence codes: IEA electronic annotation

Associated genes (2):
- col13a1.L (collagen, type XIII, alpha 1 L homeolog): implicated via orthology, IEA based on COL13A1 (Hsa)
- col13a1.S (collagen, type XIII, alpha 1 S homeolog): implicated via orthology, IEA based on COL13A1 (Hsa)

Disease: congenital myasthenic syndrome 19
A congenital myasthenic syndrome characterized by autosomal recessive inheritance of defects in the neuromuscular junction resulting in generalized muscle weakness, exercise intolerance, and respiratory insufficiency that has material basis in homozygous mutation in the COL13A1 gene on chromosome 10q22.
Identifier: DOID:0110673
Synonyms: CMS19; COL13A1-RELATED CONDITION
Parent terms: is a autosomal recessive disease; is a congenital myasthenic syndrome
